Gene list: Dyslipidemias
Species: Homo sapiens
Database: Harmonizome dataset CTD Gene-Disease Associations
Link: http://ctdbase.org/detail.go?type=disease&acc=MESH:D050171
Set type: disease
Association: gene-disease associations by manual literature curation
Measurement: association by literature curation

Genes (2217):
PLTP, ATP7B, NEIL1, AHR, VNN1, LDLR, APOB, HP, MACO1, CETP, ANGPTL4, LPL, DNAH11, ABCG5, LEPR, PPARG, PPARA, TNF, CAT, HMGCR, APOA1, ADIPOQ, TGFB1, ACOX1, PTGS2,
NOS2, NOS3, CASP3, RELA, IL6, ABCA1, LEP, FASN, SCD, SOD1, SREBF1, IL1B, ABCB11, SCARB1, ICAM1, AKT1, BCL2, HMOX1, MAPK3, VCAM1, CYBA, CYP3A4, MAPK1, CD36, MMP9,
CCL2, AGT, CPT1A, CAV1, CRP, MMP2, BAX, APOE, PCK1, NR1H3, INSR, GSR, APOC3, CYP2E1, SERPINE1, NOX4, IFNG, JUN, INS, GPX1, NR1I2, CASP9, IGF1, ABCC2, CDKN1A,
PPARGC1A, FAS, VEGFA, GPAM, NFKBIA, ACACA, NFE2L2, NFKB1, SREBF2, CYCS, TIMP1, PCNA, NR1H4, PDK4, ALB, NCF1, PPARD, EDN1, FOS, DGAT2, CPT2, ACTA2, CCN2, FABP4, UCP2,
SPP1, NR1I3, TP53, IRS1, CCND1, SLC2A4, FDFT1, SLC2A2, SOCS3, CREB1, HSPB1, COL1A1, APP, LIPC, CASP8, IL10, SOD2, FASLG, IL12B, TFRC, CPT1B, PKLR, MPO, RXRA, CXCL8,
SIRT1, DGAT1, HMGCS1, CTNNB1, ACLY, MAPK9, NQO1, G6PD, THBS1, EGR1, STAT3, CYP7A1, MAPK8, FABP1, IL2, FADS1, CEBPA, STAR, COL3A1, HSP90B1, SLC25A20, CYP1A2, BCL2L1, G6PC1, ACACB,
ENO1, GSK3B, ADIPOR2, FGF21, ACTB, GSTA2, CYP1A1, CASP6, PON1, TIMP2, ABCB1, SLC27A2, EHHADH, SMAD3, CYP4A11, NPPA, XDH, AGER, FN1, CYBB, RAC1, FOXO1, APOA4, PON2, NR3C1,
CEBPB, ACADM, CYP2C9, RB1, CCL5, TH, MYC, TNFSF10, ME1, HMGCS2, EIF4EBP1, ABCG1, EGFR, ABCB4, LHB, FOXO3, GSTP1, LDHB, MMP13, IKBKB, HIF1A, PNPLA2, ATP5F1B, GAPDH, IL18,
CD14, ATP2A2, SLCO2B1, IGF1R, VLDLR, VIM, GCK, NR1H2, HSP90AA1, CXCL12, UGT1A1, HNF4A, BDNF, DDIT3, XIAP, ACSL1, DUSP1, PEX11A, TXNIP, ABCG2, LITAF, IL4, MAP1LC3B, MTOR, NPY,
INSIG1, POR, CAV3, ACHE, CYP2B6, GSTM2, PDIA3, ALAD, ACAA2, SGK1, FSHB, TTR, CCND2, BIRC5, MTTP, IRS2, MMP1, GSTM3, UGT1A6, BAD, UCP3, CX3CL1, HSPA9, MAPK14, CALR,
HSD11B1, STAT1, APOA5, CD40, MMP3, HSPA5, CYP7B1, GPD1, PARP1, RHOA, WNT5A, ACAT1, CKB, NPPB, ELOVL6, GSTA4, SELENOP, PLIN2, LCAT, ENDOG, MT2A, CCND3, DHCR7, FKBP4, PFKL,
FDPS, EIF2S1, GPX3, HSPE1, LY6D, CBR1, TNFRSF1A, SLC27A1, ALPL, NDRG1, SELE, SLC2A1, NFKBIB, MMP7, UCP1, SOD3, ACSL5, TRIB3, IGFBP1, CKAP2, GADD45G, IL5, ATF4, HADHB, ABCC3,
ID2, CREBBP, TLR4, GPT, TF, PIK3R1, SERPINA3, ANGPT1, CLU, CD44, SERPINH1, FGF2, DDIT4, S100B, TGFBR2, RUNX2, APOA2, LIPE, PLD1, COL1A2, TIMP3, PKM, GSTM1, PRKCD, HSD11B2,
SORD, GFAP, JAK2, CHUK, IGFBP2, GCLC, AGTR2, FADS2, NOS1, GSTA1, KEAP1, SMAD2, HSD3B2, TXN, OLR1, HADHA, CFLAR, CXCL2, ORM1, PRKAR2B, CKM, CITED2, ADIPOR1, PPP1R15A, PRKCA,
LIPG, EGF, CCNA2, EIF2AK3, PC, GADD45A, GPAT3, COL12A1, CDKN1B, MKI67, CYB5A, F2R, SLC16A1, CASP4, CXCR4, CES1, OAT, ATF3, IL12A, BCL6, TFAM, PNRC1, CSRP3, PLAT, HGF,
ESR1, MGMT, SORT1, AR, SQLE, ARHGAP5, NR0B2, VNN3P, SPARC, EDNRA, FOSL2, JUND, HRAS, ACE, PDGFRB, HBEGF, COL4A1, PCSK9, CPS1, FAM107A, AGTR1, ARG1, BNIP3, ALDH1A1, FABP2,
MAL, CAMK2A, ECH1, NCF2, VDAC1, RGS2, LDHA, GLUL, PDK1, PRKAA1, ABCD3, PRKCB, CD86, CASP1, ESR2, HSD17B4, JAK1, ALDH1B1, MLXIPL, ACADVL, FLOT1, FABP3, S1PR5, CYP19A1, GPX2,
CDK4, EPHX2, BBC3, BMAL1, CXCL1, FABP5, CDH1, APEX1, ADM, MGLL, IL1A, FGG, ANXA5, NR4A1, SERPINE2, SLC22A5, ANXA3, TLR2, CYP27A1, KLF9, HSF1, CRAT, IGFBP3, BCL2L11, MAP2K2,
ELOVL3, ETFDH, HSPD1, KDR, CASP7, ACOT2, COL6A3, CYP17A1, ABCG8, MMP10, HDAC1, KRT8, BECN1, GSN, SLC1A2, MDH1, EPB41, FBXO30, RORC, NFE2L1, IL2RA, DECR1, AFP, FBP2, CYP3A5,
ACSL4, LPIN1, IL1RN, GCLM, SLCO1B1, HSPA1B, SERPINA6, SLC10A2, PSMC6, LGALS1, MSMO1, BAK1, SYP, POU5F1, CDK2, COPB2, MGST3, CD40LG, DIO2, GPX4, JUNB, PHLDA1, CDKN1C, PLIN4, ACOT1,
RHOB, CALM2, PLA1A, RETN, MMP14, ACAT2, HSD3B1, BGLAP, GATA4, XBP1, TAGLN, ALAS1, CDK5, ACAA1, COPE, CTSB, IFIT1, SLC1A3, GJA1, CYP2C8, RELB, ASS1, COX5A, PRDX2, ATP5MG,
IGFBP5, PECAM1, PCK2, EPOR, PLA2G2A, SPHK1, CROT, IVNS1ABP, TUBA1A, PDIA6, CTSD, SQSTM1, FOSL1, IGFBP4, CYP8B1, ODC1, DNAJB6, PYY, MRAP, SEC63, COL2A1, CEBPD, PTGIS, PA2G4, ALDH2,
PCYT1A, NR1D1, GATA3, NFIL3, CLDN1, PLAU, NR2F1, OPA1, NCOA2, GRN, MAOB, CA2, F2, ABCC4, CDC42, ERN1, CXCL10, PSAT1, SFRP2, CD63, ANXA2, MAP3K5, ADRB1, FOXA2, SERPING1,
OSBPL1A, RAF1, ADRB2, ACO2, MYH7, PIM1, GNAI2, BID, DUSP6, TPI1, NDUFA5, ADAM17, ACADL, SFTPB, ADH1A, GPLD1, GALM, GHR, CDC25B, STRN, THRSP, GSTA3, GSTT1, TXNRD1, S100A6,
ALDH3A2, AMPD3, MYL2, ARL8B, NGF, MAP2K1, PSMB5, GPD2, G0S2, KLHL24, ATF2, HSPA8, ALDOA, NRAP, MGP, DBP, FABP7, BIK, EEF1A2, GLB1, APOM, SAA2, PYGL, ECI1, PRDX6,
NAMPT, EI24, TOP2A, SULT1A1, BLNK, ITGAV, UGT2B17, ETS2, RAB3GAP2, NUPR1, TIMM8A, CRYAB, SNCA, CYP2C19, THRA, SLC40A1, NDRG2, MMUT, ALDH9A1, CDH2, EEF2, RGS16, CANX, PRIM2, PPP3CA,
ETS1, ABCC1, NES, PGR, KRAS, SLC2A3, SP1, LBP, SDS, RHOU, ETFA, FSCN1, FDX1, ST13, SYK, DDX17, AQP1, FLT1, PIK3C2G, SHB, MCL1, KLF2, GNAS, FKBP5, PPIB,
COL6A2, DSP, CYP1B1, CYP2F1, ST3GAL1, COL18A1, CHAT, RXRB, BMP7, EIF5, C3, BMP2, TPM1, KCNH2, GCHFR, PDHB, HSD17B12, UQCRC1, SLC25A5, HTRA2, MPC2, NDUFB3, CTSS, VWF, NFKB2,
CBR3, PDX1, IFITM3, PTGDS, ELK1, CCL7, SLC27A4, CERT1, MRPL18, USF2, PDHA1, UBB, KAT2B, IVD, MBL2, SUCLG1, STIP1, LAMB1, FZD2, KCNJ8, MDH2, RBPMS, SELP, KCNA1, CREB3L3,
SAA4, MRPL22, TOX4, HSPA1A, RAMP2, EIF4G1, ASPA, CELF2, SLC25A10, CP, KLF5, ADAMTS1, CCL20, MME, C1S, PSMD12, PTPRD, IL13, CD68, ATF6, PLCG1, ERBB3, HAL, PDK2, AXIN2,
CRYZ, TNFAIP3, HSPA2, ATOX1, HOMER2, ECI2, CCNE1, PSMB2, MB, SLC4A4, NPHS1, ACOX2, PTPN6, SLC34A2, SAA3P, VCP, CAMK4, S100A8, TNFRSF11B, MT1A, CSRP2, ZBTB16, NSDHL, RNASET2, PIK3R2,
TSC22D2, APAF1, MYLK, TGFBR1, PTK2, EEF1A1, IDH1, KLF10, HADH, AK2, PPL, ANKRD1, TNFAIP2, ARNT, RPL7L1, PRL, DARS1, BIRC3, LAMB3, APOC1, TRAF2, PDCD4, ORM2, DLD, AKR1D1,
GRB2, SLC7A5, ATP5F1C, SUCLA2, GADD45B, FTH1, EPHX1, PRDX1, BIRC2, EEF1G, DCLK1, GNB1, PRKAA2, NDUFA8, MRPL34, ASNS, ID1, PIK3CA, LPCAT3, FXR1, UPF3B, SERPINA10, ROCK1, MSR1, ACTG2,
CSF2, PHB1, SRXN1, AIFM2, KIF5B, ANXA1, CXCL5, MGST1, CIDEA, FMO5, ATP1A1, NFATC4, ZFAND5, PLK2, MYOG, SLC39A8, GNAI1, TUBB2A, EDNRB, PTPN11, GSTZ1, FGFR4, SLC6A6, TEK, SLC25A4,
FGB, SLC25A33, ENTPD1, PXMP2, OMD, VEGFB, NDUFA3, GNAI3, ITGA2, HIPK2, MFGE8, AXL, LIF, HES1, MAOA, KLF4, H2AX, HMGB2, BHLHE40, PTEN, GDF15, ADAMTS18, RELN, MRPL12, ACTC1,
MAP2K3, SARS1, HOMER1, NUCLEOLIN, TFPI, S1PR1, SLC2A9, TNFRSF1B, CNR1, HMOX2, SMAD4, PML, GSTK1, SIRT4, WBP1L, USP4, GNB2, TM4SF4, SMOC2, RHOBTB1, POMC, B2M, DNAJB9, LRP1, DDAH1,
ARHGDIA, SCP2, SLC10A1, PFKP, ALDOB, ENO3, CSF1R, PGAM1, NDUFAB1, SPTAN1, COX6A1, HHIP, NGEF, HPGD, NR1D2, SHC1, AGFG2, CCL11, SLC51B, ZFP36, NDUFA7, PSMA6, HSP90AB1, MAPT, REL,
PGK1, EGR3, SDC2, MYH6, DNAJB1, TSC22D1, FMO1, SLC25A3, SQOR, CRY1, ACOT7, ITGB2, GCH1, NSUN2, ACBD5, HMGB1, PRLR, PELI2, WNT4, VCL, SLC1A5, PMAIP1, TK1, PSMD4, CYP4B1,
AQP3, CASP12, FOSB, MDM2, PGD, CTH, PLA2G7, RPSA, CAPN1, ATP5F1D, HACL1, DAXX, CDH5, PPP1CB, PNPLA3, ELOVL2, MNT, BMP4, ALOX5AP, SULT2A1, INMT, PLOD3, PPAT, BBOX1, MAPK6,
RPS6KB1, ADAM9, MMD, LRRFIP1, GBP1, EGR2, ADORA1, IRF1, AIFM1, MFAP5, RAPGEF5, DBI, ZFX, FGF7, DR1, ACP5, MIA, F5, ATP5PO, RAPGEF4, PLAAT3, NDUFV2, CBLB, TCF7L2, CCPG1,
HSDL2, TNFRSF10B, KLF6, LOX, S100A9, GZMA, PSMB6, RPS27, IFI44, MAP2K5, CHAC1, NCOR1, CFL1, TIMM10, TUBB, HSPB8, SDC4, TUBB3, EFNA1, ST3GAL5, H6PD, AGRN, RPS6, TNNC1, FBP1,
DES, WEE1, SFR1, MKNK2, CTF1, ACADS, DBF4, CSNK1D, TPM2, PTMS, SPSB1, MAP2, SLC19A1, NME1, RAB24, ARHGEF12, DMTF1, MRPL4, IL27RA, EMP1, MAP3K1, CCL3, SMPD1, DCT, CDCA7,
PSMC3, SLC25A1, PLA2G4A, RXRG, FYN, TOP1, TEAD4, ZKSCAN1, GRPEL2, COQ7, MCOLN2, PLIN5, CCDC88A, MIB1, SLC2A8, SORBS1, OPTN, SLC4A1, DDB2, ALDH1L1, AGR2, PIK3R3, DNAJA2, CCNL1, CCNB1,
AKT2, ADRB3, CAPN2, TPM3, CBS, ALDOC, ITGB1, SLCO1B3, C4B, PYGO2, ZBTB35, PSMB10, KLK1, CS, BMPR2, SRGN, CYP2D6, CDC25A, SLC20A1, GAS6, SMPD2, CBLL1, OAZ2, SURF1, SOX13,
ABHD11, BOK, BSG, RETSAT, VDAC2, BHMT, AKR1A1, ID3, KNG1, ACO1, GSTT2, IL1R2, PRKACB, DIO3, WSB1, CNN1, FOXQ1, ENTPD5, SERPIND1, PAK1, PGM2, CXCL6, TM6SF1, PEX3, CALM1,
SRC, NPC2, HDAC2, PRKACA, NOCT, CCT2, GFRA1, LY6E, GOT2, DAPK1, RBP1, VBP1, KPNA1, MMP12, AKR1B1, MPZL2, NSFL1C, PJA2, SBNO1, QPRT, PI4K2B, BCL2L2, ANXA6, TDO2, TUBB2B,
CYB5B, MAP2K6, MYD88, MT-CO1, IER3, OLFML3, HSD17B10, KIF15, RPS6KA1, IER5, IFITM1, ANGPT2, GREB1, ALDH3A1, DCN, RRM2, GAP43, CCN1, CYP51A1, DPP4, CPEB3, ATOSA, USPL1, TFB1M, SLC15A4,
PEX19, GFOD1, ASF1A, NDUFS2, MYH14, ITGAM, BACH1, TUBA4A, DNAJA1, CDK5R2, EDEM2, CFTR, UGT1A9, PLK4, NQO2, IDH3A, CASP8AP2, EWSR1, LGALS4, TNFAIP6, HSD3B7, CDKN2B, CYP11A1, KIF20A, LAMP2,
TNS1, SNAP25, COQ8A, PLK1, NPC1L1, FXN, GNAZ, PDLIM4, CUL4A, COL4A6, SMARCA5, FH, NDUFV1, DLST, TRADD, AOC1, LUM, IER2, SRM, DRD1, VDR, LETMD1, ZYG11B, ENC1, IGF2R,
CALB1, NOX1, CLK1, TCP1, ALDH7A1, ELOVL5, TMTC2, AQP11, NDUFA13, RPIA, ATG12, SLC35D1, DAO, CSDE1, CYP24A1, EPAS1, PSMA2, DHRS4, MX1, NRAS, CES3, PTPRF, HNF1A, CD80, TSHB,
ENPP2, NCOA1, GAD1, ADORA2A, PSMB9, CREM, TSC2, EFNB2, PPARGC1B, RASA3, MAPK4, SYNPO, BCL6B, SMAD5, AHSA1, EHBP1, TIMM23, EIF2B4, CLIP4, TSC22D3, F3, CYP4A22, VTI1B, MRPS23, DHRS1,
VEZT, MED24, GEM, PSAP, OGDH, TNFSF9, CD69, SERPINF1, TALDO1, INSIG2, AVPR1A, TFF1, HSPA4, PLAUR, ERBB2, ESPN, ADCY9, USP9X, GTF2H1, CHCHD10, POLR3K, SF1, EIF4EBP2, MAP3K4, SCD5,
PDGFRA, OCLN, HTATIP2, INHBB, ARG2, LCN2, LSS, ITPR1, PAH, NAP1L1, SLC22A4, PPP2CA, BTG2, CHEK1, NRP1, FGA, MFN1, NDUFS3, COX7A1, MC1R, SEC62, BTN2A2, CYFIP1, BCL3, SCML2,
NEUROG1, ACAD10, UTP25, MXD1, MAFA, NR2F2, FBXW2, SLC1A4, LMNA, EDEM3, ATM, AURKA, GGT1, SLC22A1, EFHD2, CHN2, PITX2, ARRDC3, ELF1, SLC9A3, LTB, CAVIN1, ARPP19, CDC27, MAFG,
MSI2, GOSR2, TIMM17A, A2M, GOT1, RPL6, CENPE, RNASE4, RASD1, LIFR, ACMSD, MAPKAPK3, F11, GALK1, CAP2, PPP1R2, H2BC5, HEXA, LBR, PPP1R1A, CCN4, NRN1, TOR3A, CYP3A7, CBFB,
IDI1, INHBA, SC5D, ATF5, GHRL, COX4I1, SLC25A19, GYG1, TSPAN31, FAM117A, VPS26A, YWHAE, CEACAM1, MARCO, CTNND1, PMVK, FETUB, NAB1, ATP6AP2, IDH2, ECT2, IFIT3, LEF1, CTSL, RALA,
YY1, HIBADH, SIRT2, TARS1, MBNL1, PAK3, S1PR3, ALDH1A2, PLA2G2D, RMND1, HSPA4L, CISH, SNAPC5, KLHL8, CDO1, TCF15, AKR1C4, SF3B5, VCAN, HERC6, PFDN4, RAB26, ZRANB3, KPNA5, AQP4,
F7, GSTM4, DNAJC3, TDG, SHANK2, ACTN4, COX6C, PGM3, ANGPTL2, DBT, GCKR, KITLG, COX6B1, ACP3, CYP39A1, RORA, MEF2C, AKAP12, TGIF1, PTGS1, SLC3A2, APOC2, RABAC1, MTHFD2, UBE2L3,
KLHL27, TANK, PPP1R3B, MYOZ2, PSEN2, TJP1, UBE2H, NUDT1, MCM7, CLEC3B, RNF24, DLK1, ACSL3, PROX1, LARS1, COG6, TRIP11, RARB, PRNP, PDGFA, ATP5F1A, PER1, NRF1, CD151, TYRP1,
AJUBA, FUBP1, ACADSB, SSR3, GNA12, TIMM10B, SGK2, SLC38A4, MARCKSL1, ATRX, ALDH6A1, RBP4, DHRS3, KIF23, CES2, IL20RB, FLNB, SNRNP70, SLC25A47, CFD, UNKL, FBN1, GATM, SNAI1, SRSF4,
GBP2, DACT1, CAVIN2, TCN2, GGH, TNFSF4, RABGAP1L, PRKAB1, LIMA1, FGL1, CLIP1, SACS, PPM1B, PPP2R2A, F11R, ALOX5, DRD2, CASP2, RGS4, PTPN1, GLRX, CD74, ERRFI1, KLRF1, BCR,
C8B, MAP4, P2RX4, EFHD1, GRINA, CNTF, CSF2RB, LAMP1, H4C16, BAAT, HES6, UGP2, RHOQ, IQGAP1, SEPHS2, PDGFB, TRIM62, RRM1, UBC, HSPH1, NLRP12, ZMYM2, MRPL15, FAM171B, WRN,
DLL4, DLX4, SH3BGRL2, CDC16, PEX1, SART3, STX17, NOC3L, EIF2A, ITGAL, ATP5PD, SULT1C2, FXYD5, NABP1, STX3, TNFSF11, OGG1, HPCAL1, KLF15, NFATC3, PPP1CA, IQGAP2, FBXO32, ANXA4, ABCC6,
PRKCE, PENK, HCAR2, HSD17B11, CLIC1, CFB, CBX5, SMAD7, SKAP2, DIO1, TRAP1, PRKCZ, NTS, LPA, UBE2R2, PNPT1, TTC7B, KIFC2, CREB3, MAP4K5, ELMOD3, YME1L1, DDX27, ABHD14A, MRPL2,
PCMTD2, RDH5, ASB1, USP47, RAN, CD83, CENPF, RAD50, HERPUD1, CDC20, RIPK2, GYS2, PON3, DNM1L, FCGR2A, SOAT1, HNRNPDL, PINK1, RPL7, AK3, LGALS8, TMT1A, FIGNL1, TGFBR3, COL7A1,
UQCRC2, GDF10, RARA, XRCC1, IFNB1, HK2, SELENBP1, SOX9, KRT18, ACSS2, DSC2, TAT, HNRNPK, GNA13, FADS3, GPRC5A, NET1, RPS3A, SMC1A, EPS8, HBA1, SOX11, CD9, ITPR3, EIF4E,
ADAP2, WBP1, RNF125, TMED7, G6PC3, ACOT12, PEX16, WDR19, TRIP6, NDUFB7, THRAP3, DMXL2, IWS1, AVL9, ZNF326, NTAQ1, TGFA, RABL2A, PTHLH, HAMP, ADRA1A, GSTM5, AQP7, STK11, CCN3,
GSK3A, GK, ALOX12, VEGFD, POU2F1, CH25H, FZD7, OGA, CRIP2, NNT, RPL23, NFIC, IL11, SERPINC1, EP300, TGM2, BCL2A1, DKK1, TGFBI, GDNF, PTK2B, SLC7A11, LASP1, DUSP2, ELL2,
CHPT1, IL6R, EIF1, RPS6KA5, ETFB, LAPTM5, PABPC1, GM2A, HAO2, DNAJA3, MRPL45, NGLY1, STAB2, LONP2, GOLIM4, UTP20, TRMT6, ANKRD28, MIS18BP1, CAPN7, YIPF5, CDK1, IL17A, CRH, INHA,
IL10RA, FBN2, DLAT, AGXT, GPC1, ERO1A, NID1, DKC1, CAV2, SHMT2, FLCN, ATF1, DAP, BCL10, IDE, ATP5MC1, SESN2, PHGDH, GSTO1, P4HB, VPS13D, MTPN, ARHGAP45, ATP6V0D1, SHISA5,
SULT1A2, OSBPL8, APLN, CEP68, PTPRM, SLC2A6, PRRC2A, FKBP8, GAS2L1, CHIC2, MRPL16, DNPEP, KLF1, SLC13A3, H19, PITPNB, RRAS2, CLN3, ABCA3, CCT4, CCT5, PID1, NIBAN1, RCOR1, ATP5PB,
CHI3L1, CCNB2, HTR2C, TMSB15B, GUSB, PMP22, CSF1, FBXL13, DCUN1D2, NBN, KCNN2, SHMT1, LXN, PRODH, ATP1B3, BAG3, UCHL1, PTP4A1, MT3, RASGRP2, MCM8, MYBPH, NDUFB9, NDUFB4, NDUFA6,
RO60, BCAP29, ARID4A, TMEM47, SLC17A2, ACAD11, DNAJB4, KDM5A, GYS1, PRPF40A, PNKP, EBNA1BP2, RBM4, RIPOR2, SLC46A3, NR3C2, RBM15, AKAP8, PHKA2, YPEL3, CALM3, ISYNA1, SLCO2A1, BDH1, LOXL1,
TP53INP1, ADH7, VTN, EIF4A2, FAH, CHEK2, F8, CXCL9, TGFB2, ERCC5, PSMD1, PLS3, PIGA, EIF4A1, IRF9, C9, MLYCD, AIG1, UGT2B28, SAT1, RANBP2, ACYP1, DENND2B, PGLS, SDCCAG8,
NDE1, CR1L, ARIH2, CELSR3, NFX1, RRP1B, SAXO6, SAMM50, STRIP2, TRIM13, MOV10, CDK5RAP2, GNPDA1, HEYL, USP18, AHSG, SMC4, RRM2B, SELENOW, CYP2S1, RAB31, SPRY2, MUCL1, ASTL, KIAA0513,
DHCR24, SLC11A2, DDC, INTS13, GATD3, DOP1A, BEND6, AREG, CD24, LYZ, YWHAB, CIDEC, CALD1, CYP26A1, ASPH, PSMC2, TSPO, JUP, UNG, FMO2, DCX, HAX1, PLCD4, P2RX5, LHFPL2,
GAB2, PBXIP1, UFM1, SLC25A22, EYA4, ALPK2, GOLGA2, RAB15, TRIP12, PCBP4, CSTF2, ECHDC2, RCBTB2, MITF, CTSH, GLO1, CCL17, PLSCR1, CCL22, PDE4DIP, P2RY2, POLD1, CYP11B2, ARPP21, RPLP2,
GLP1R, ART4, MAP1B, GSTA5, MRPL19, HNRNPC, CD59, ARPC4, TST, APCDD1, CAPG, S100A4, TOR1A, SLC30A5, PEX13, P4HA1, SEPTIN2, ELF3, SRSF7, NTRK1, TCP11L2, UGT2A3, AMHR2, PHLDB2, DSTN,
SMPX, USP2, BET1L, SFRP1, PRSS8, MT1G, SHCBP1, TOB1, PSMC4, SRL, TMPRSS2, BTG1, AKR7A3, GCG, CRYBA2, GPN3, ZNF93, ZNF462, KDM1B, C8orf58, STK32A, BMP8B, PDZD11, GTF2IRD2, LSM8,
SLC30A3, LYRM7, AGXT2, DDHD1, TMC5, PXMP4, TMCC1, IMPACT, IPO5, DCAF11, SLC35B1, DYRK1A, NKX2-5, BAZ2B, GOLM1, ITPK1, PRODH2, TMEM98, CYB561, JADE1, DEPP1, LMCD1, NOLC1, SPAG5, TMEM97,
TAC1, TRAF1, GRIA2, PSMB8, ITGB5, SDF2L1, PAWR, CLIC4, MT1E, NUF2, SNAI2, SHH, KYNU, CSRP1, PGF, NAT1, CHRM2, APOBEC1, GAS2L3, C8A, REEP3, CCT8, SLC30A2, TLE5, PLLP,
MYADM, ADSS1, BRWD1, PRKCSH, SBK1, CPLX1, CEP57, UBE2K, TOMM70, NR2C1, HYAL1, MOCS1, HEATR1, AMPH, DEPTOR, PLEKHA1, HEBP1, RAD17, PTGR1, IFRD1, HHEX, PSMB1, PAM, PEBP1, PSRC1,
NUCB2, UBE2C, PSMB4, RSAD2, ELN, ADH4, NDC80, PTCH1, NFATC2, FJX1, HIF3A, C5AR1, PFDN5, CA4, COLGALT2, ART3, HLA-DQB1, IFT88, HAGH, ADCY2, XRCC2, CHCHD6, PTGES2, CYP2C18, LRRC40,
NDC1, ATL2, LIMK1, EPSTI1, CENPH, SLC10A3, PEG3, SP5, YIF1B, PLSCR4, COBL, IRF5, INO80E, CEP120, DCAF4, SLC4A1AP, ZFPL1, TRMT11, MAPKAPK2, CSNK2A1, GSS, EBP, ASAH1, TGM1, GRIN2C,
HAS2, BACE1, C1QA, AKR1C3, PLIN1, KLC1, DEDD, GIPC1, PBLD, SEL1L3, TOB2, PALMD, GGPS1, SAMHD1, ATP5ME, NBR1, HLA-DMA, PXDN, CNDP2, JCHAIN, WSB2, SLC16A2, IFNAR2, SOAT2, BEX2,
RNF128, HSD17B7, QDPR, STAT6, CLK4, EXOSC4, COL5A1, MAP2K4, CA3, DSG2, DUSP10, SLC6A8, MVP, MORF4L2, IL3, MSH3, TBC1D8, MBP, GRIN2B, CGA, PTMA, NHERF1, TPX2, NOL3, FMO3,
GABPA, FGFR1, PDE1A, ATP5PF, HSPB7, TYK2, SDHD, CAPZB, WNT5B, TIMM8B, SLC44A1, EML4, CNN2, WNT3A, PEMT, STK17A, CCKAR, AIMP1, SATB1, PANK1, SH3BGRL, REV1, MED23, CLN8, ACSM2A,
PBX2, FOXA3, IRF2, CDK9, SPRY1, COPS6, ALAS2, PAOX, DHX38, BMP6, NFU1, VPS11, TYW3, PROSER2, NEDD4L, IQCB1, NR4A2, IL24, TXN2, ECE1, THY1, SLPI, HNRNPA2B1, SP7, DAB1,
CYP46A1, IDH3B, NTHL1, PDK3, PLCD1, CCAR1, NEK4, UQCRB, AGPAT2, DLG4, MMP16, PAPSS1, TCF7, ST8SIA4, SRPRB, TACC2, DEDD2
